Organism: Homo sapiens
Source: ChEA3 tissue library, brain
Content: genes co-expressed with the factor in samples of this tissue

Co-expressed genes (300):
UBA1, IRS4, PTPRS, SEMA6A, ARAFP2, GREB1L, RP11-216M21.8, CH17-78J1.1, RP11-104D21.1, RP11-424E7.6, RP11-335L23.2, RP11-445P19.2, TRIM60P16, EIF4G2, GS1-388B5.2, NONO, TRIM28, CAPN6, RAX, VANGL2, TUBB, DDX17, FEZF1, LLGL1, HMGB1P30,
EFNA2, C11orf40, GPR31, RP11-292K15.2, RNF38, IL18RAP, FZD5, FZD7, CTNNB1, ARID1A, ZKSCAN8P2, WDR6, RP3-407E4.3, KDM3B, PRRC2A, ZNF532, CRB2, PRRC2B, SFRP1, BCL9, DCHS1, CNTFR, IGLON5, DLG5, EIF4EBP2,
FASN, CACNA1H, MAGED4B, CTNND1, USP22, FADS2, HMGCS1, GTF2IP4, LRRN1, FBN3, CGGBP1, JARID2, MEX3C, POGZ, TTYH3, OTX2, RAD54B, CCNG1, SELENON, SREBF2, FAT1, POLR2A, ZSCAN21, CELSR2, COL2A1,
KDM2B, MAGED4, NYNRIN, HNRNPL, NLGN2, RAI1, SCD, DPYSL5, MEST, MTCL2, KRT18P17, CEMIP2, H1-0, IL17RD, SRCAP, ZKSCAN8, CELSR3, TPTE2, NREP, PLCG1, DOT1L, ERBB2, TEAD1, SLC35E2B, SEPTIN2,
OBSCN, GPC4, DPYSL3, AC138035.3, LRP2, HNRNPA0, MED12, PTPN13, CPSF1, IGF1R, ZMYM3, CTD-2089O24.2, ETV4, RAVER1, YWHAQ, KIF26A, NEO1, BAG6, PLXNB1, FBXL14, RP11-206L10.2, PTCH1, IGSF3, SHROOM3, HCFC1,
OGT, EEF1G, LIN28A, GRIN2D, RP11-331H13.1, DDX39B, PRKDC, CDH24, WDHD1, ZNF521, MAZ, ZNF664, SLC16A1, SCAP, TSSK5P, FLOT2, KMT2D, RGMB, ROBO1, CBX5, SKIDA1, NOTCH3, ACLY, DCAF7, NUP210,
ZMIZ1, EIF4B, YWHAE, CROCC, GPC3, CHERP, KIRREL1, LDB1, NES, G3BP1, ZBTB12, DDR1, SH3PXD2B, PLPPR3, PRTG, PLXNB2, NT5DC2, XPO1, RP11-156P1.2, LDHB, CACHD1, AFDN, PPP1R26P4, RPS3A, NUMA1,
CCDC85C, CACNG4, ADGRL2, UBAP2L, CENPVL3, MAT2A, MMP15, SDK2, CCAR2, MSL1, FIGN, EN2, GIGYF1, TEAD2, REC8, ARL5B, SF3B1, RP11-316M21.9, SINHCAF, FBN2, GOLGA2P7, CUL7, LTBP1, GTPBP1, AL034550.1,
PIK3C2B, CRMP1, SEC24A, AGRN, DUSP6, FNBP1L, NOTCH1, NIPSNAP1, GPC2, ATP5F1B, ILF3, DDX5, PBX2, ANOS1, ADCY6, TSPAN11, IRS1, RPSAP13, OR1L1, RP11-572P18.1, XRCC5, SLC38A2, ST8SIA2, LGR4, RTL6,
OR52N2, MT-CO1, TBC1D16, CSDE1, SCUBE1, UBR4, SPRY1, CSNK1A1, MED15P8, SRRM2, STRN4, SOX9, CPXM1, LAMA1, UBE2H, IDH1, PTPRF, ZMYM2, FDFT1, NBPF19, IFT140, FBXL7, USP44, KLHDC9, SHROOM2,
HACD3, HSP90AB1, TLE4, SP1, ACTB, LTBP4, CS, SLC9A3, TMBIM6, SEMA6C, RP3-366N23.4, CCDC14, WSB1, SEPTIN11, NUP43, LRATD2, CNOT1, SLC44A2, PLXNA1, RPS2P5, PTOV1, CCNG2, DVL3, FZD3, ORC3,
HIF1A, DENND2B, USP34, DDX3X, LTA4H, PRR12, SETD1B, RC3H2, TMEM41B, CAMSAP3, ARAP3, YAP1, FIGNL2, CTD-2318O12.1, POLR2B, TUBB3, TMTC2, EP300, EXOC7, CACNG7, DUSP4, HEPH, IVNS1ABP, UBQLN4, TMEM94

Transcription factor: SALL2 (spalt like transcription factor 2)
